Organism: Danio rerio
Source: Gene Ontology annotations
Aspect: biological process
Evidence codes: IBA biological aspect of ancestor; IEA electronic annotation; ISS sequence or structural similarity

Genes annotated directly (3):
- cert1a (ceramide transporter 1a): involved in, ISS; IBA; IEA
- cert1b (ceramide transporter 1b): involved in, IEA
- plekha8 (pleckstrin homology domain containing A8): involved in, IBA

GO term: ER to Golgi ceramide transport
The directed movement of a ceramide from the endoplasmic reticulum (ER) to the Golgi. Ceramides are a class of lipid composed of sphingosine linked to a fatty acid.
Identifier: GO:0035621
Synonyms: endoplasmic reticulum to Golgi ceramide transport; ER to Golgi ceramide translocation; non-vesicular ceramide trafficking
Parent terms: is a intracellular lipid transport; is a ceramide transport
